M16.22
Homo sapiens, BloodGen3 blood transcription modules

Module aggregate: A33
Method: co-expression across 16 blood transcriptome conditions

Genes (76):
ACSL3, ADAM9, ANKRD34B, AQP12A, ATP9A, BCL6, C5AR2, CFAP58, CLEC5A, COL17A1, CXCL14, DISC1, GPN3, GPR42, HIPK3, HPGD, IGF1R, IL4R, IVNS1ABP, KIF1B, KREMEN1, LAT2, LILRA6, LINC02913, LOC400499,
LOC440525, LOC441124, LOC641693, LOC642120, LOC642816, LOC646309, LOC646424, LOC653867, LOC730953, HS.128615, HS.208623, HS.369978, HS.474713, HS.544245, HS.563795, HS.566482, MAP3K20, MAST4, MYO10, NEAT1, NTNG2, PADI2, PCOLCE2, PGM5, PNRC1, RAB27A, SERPINB10, SERTAD3, SLC25A40, SLC26A8, SMARCD3,
SOCS3, STRN, TMCC3, TMEM119, TMEM185B, TMEM260, TMLHE, TMT1B, TOM1, TOR1AIP2, TP53I11, TPH1, UPB1, UPP1, USP32, VASP, VNN3P, WDFY3, WDR38, ZNF254
